Organism: Caenorhabditis elegans
Source: WormBase phenotype annotations

Genes whose perturbation gives this phenotype (11):
- cbp-1 (Protein cbp-1): (RNAi) WBPaper00003050
- ceh-10 (Homeobox protein ceh-10): (RNAi) WBPaper00036308
- cwn-1 (Protein Wnt-1): (RNAi) WBPaper00033080
- dsh-1 (DiSHevelled related): (RNAi) WBPaper00026633
- dsh-2 (DiSHevelled related): (RNAi) WBPaper00026633
- pop-1 (Protein pop-1): (RNAi) WBPaper00002998
- R10E11.13 (ncRNA): (RNAi) WBPaper00003050
- ref-2 (Zinc finger transcription factor ref-2): (allele) WBPaper00059400
- rho-1 (Ras-like GTP-binding protein rhoA): (RNAi) WBPaper00004959
- unc-3 (Transcription factor unc-3): (allele) WBPaper00032217
- unc-86 (Transcription factor unc-86): (allele) WB:WBVar00143991

Phenotype: neuron number variant
The quantity of neuronal cells, as a whole or of a specific class of neuron in the animal deviates from that observed in control animals.
Identifier: WBPhenotype:0001312
Parent terms: is a nervous system morphology variant; is a cell phenotype
